# mRNA cytidine N-acetyltransferase activity

Organism: Candida albicans SC5314
Source: Gene Ontology annotations
Aspect: molecular function
Evidence codes: IBA biological aspect of ancestor

Catalysis of the reaction: a cytidine in mRNA + acetyl-CoA + ATP + H2O = ADP + an N(4)-acetylcytidine in mRNA + CoA + H+ + phosphate.

Genes annotated directly (1):
- CAALFM_CR04240CA (ribosome biosynthesis protein): enables, IBA

Identifier: GO:0106162
Parent terms: is a N-acetyltransferase activity; is a catalytic activity, acting on a nucleic acid
